Organism: Homo sapiens
Source: ChEA3 tissue library, all tissues
Content: genes co-expressed with the factor in samples of this tissue

Co-expressed genes (300):
SLC35E3, TSLIG3C, CA5A, RPS6KA5, ZNF556, ZNF793, FAM221A, C15orf40, MPV17L, RP11-307A17.2, PEX26, ZNF26, ZBTB8A, ZBTB8B, GEMIN6, BCAS4, MCF2L2, C5AR2, TRIM73, GABPB2, TCF23, HERC2P8, HERC2P5, CYSLTR1, SLC25A16,
AGO3, USHBP1, CTD-2521M24.4, METTL21A, ZNF891, CHST12, C4orf36, SAG, C2orf92, ZNF70, AP4S1, GATD1, CMB9-22P13.1, ZNF445, RP5-1000K24.2, ZNF506, NPFFR1, HINFP, RP11-331G2.6, KPNA5, LRRC57, HELB, GPALPP1, TCEANC2, TRIM72,
GTF2IRD2, NMNAT1, CCDC122, IZUMO2, RP11-153I24.5, SFI1, MPLKIP, PKD1L2, MGC2752, OPHN1, ZNF713, HNRNPA1P54, NUGGC, ADAMTSL3, MORN3, EBPL, WTIP, ZNF383, OPA3, PCDHB1, OLA1P2, C2orf81, ASB3, ZDHHC24, ZNF382,
XPNPEP3, CSPG4P12, RP11-286N22.8, AP1M1, TAF8, TMEM192, CDKL5, ZNF665, ORC4, TBC1D8B, OLA1P3, SPRYD4, ZNF431, HCAR1, METTL2B, L2HGDH, PCSK7, ACBD7, PCDHA4, WDPCP, MANSC1, USP8, RASGRP3, ABCC9, TLCD2,
CYB5R5, SLC9A4, TMEM212, AL354828.2, ZNF273, ODF2L, ZNF8, LRCH3, YIPF4, OPRD1, CNR2, TMEM213, P2RX5-TAX1BP3, RPP14, IDO2, SCIMP, CFAP97D1, PDE4C, FTO, CLN3, ABHD1, ORAI2, FAM241A, RILPL1, RPAP2,
ZNF347, NEDD4, RP11-566K19.12, RP11-2I17.1, ZNF785, ZNF726, SLC35A3, ZNF527, SHISA9, AC156455.2, PGBD4, CCNB3P1, MTND4P30, KLHL33, RAD51D, ZNF791, SLC27A5, ZKSCAN3, AP006285.1, AP006285.2, TOGARAM2, PDE12, DAPK2, RP11-229P13.2, CATSPERG,
ZNF774, RP11-586D19.1, ACOT11, AC074019.2, ZNF587, YWHAQP5, ZNF850, ZNF554, ZNF283, ALG14, MTFMT, ZNF101, FUT2, SBF2, SLC36A2, HEMK1, TMEM45A, DRC8, SUZ12P1, ABCA9, SCAND2P, POLR2J3, ZNF716, KIR3DX1, IHO1,
C2CD3, AC012454.4, GNRHR2, INPP5B, EFCAB11, RNF115, PDE6A, AFMID, CRX, HOOK3, SH2D3A, C9orf85, CEACAM22P, OR7D2, TRAPPC2, CMC2, MIPOL1, ZNF814, ZNF674, AC004953.1, AC073065.3, MGAT4C, NOL9, FAM110D, DAND5,
CTC-281F24.3, TMEM266, ZNF829, KIAA1328, CFAP54, ZNF99, APOOL, COL28A1, TSPAN10, KB-1980E6.2, ADGRD2, RPLP0P2, MDM4, ZNF397, BTBD7P1, OR7E94P, MORC4, INMT, RP11-648O15.1, C17orf75, SULT1B1, CA5B, RP11-10O17.1, DMAC2L, CRYBB2P1,
RP11-44F14.1, RP11-252A24.2, MOGAT3, SPINK9, DISP2, RP11-390M11.1, FBXO48, ATP1A4, FBXL20, SPACA6, PPP5D1P, SLC60A2, SPIRE2, PSPN, BNIP3P37, CRPPA, KCNMB1, AS3MT, SLC25A45, EXOSC6, AACS, TCAF2, AC010886.2, BLOC1S6, ZNF264,
PTGR2, KCNG4, BNIP3P28, FRMPD1, PCDHA9, KCNE4, TMEM116, AC110926.4, F2RL3, SFT2D2, ANKS4B, RDH13, AC016712.1, NDUFV3, MRPS17P1, CCL16, SCLY, KLF2P4, INO80C, PDZD7, CYP27C1, EFCAB12, RP11-15G8.1, AC000367.1, ZNF37BP,
CFAP92, C6orf141, UBXN2A, RP11-169L17.3, GPR82, LRTOMT, SLC51A, SLC19A4P, CLN5, ODAPH, PCDHGA8, ASPA, GK5, GRAMD4P3, DDX50P1, FRK, FAAP24, FAM227A, LHFPL5, FAM228B, RP11-111M22.2, FOXL2NB, ZNF843, ZNF320, GSTO2

Transcription factor: ZBTB25 (zinc finger and BTB domain containing 25)
